# MP_THIN_ENDOMETRIUM

Organism: Mus musculus
Source: MSigDB 2026.2.Mm, Mammalian Phenotype Ontology

reduced thickness of the glandular mucous membrane lining of the uterine cavity that is hormonally responsive during the estrous/menstrual cycle and during pregnancy

Members (11):
Ash1l, Lhcgr, Npr2, Cyp19a1, Npc1, Hoxa11, Aqp4, Ap3b1, Igf2r, Lhb, Bmpr1b

Exact source: MP:0008258
